GO term: N-glycan processing to lysosome
Species: Mus musculus
Database: Gene Ontology annotations
Description: The modification of high-mannose N-glycans by UDP-N-acetylglucosamine-lysosomal-enzyme N-acetylglucosaminephosphotransferase and the subsequent removal of the N-acetylglucosamine residues yielding mannose-6-P that occurs in the ER-Golgi apparatus to N-glycans destined for the lysosome.
Identifier: GO:0016256
Parent terms: is a N-glycan processing; part of protein targeting to lysosome
Aspect: biological process
Evidence codes: IBA biological aspect of ancestor; IEA electronic annotation; ISO sequence orthology; ISS sequence or structural similarity

Genes annotated directly (1):
- Gnptab (N-acetylglucosamine-1-phosphate transferase, alpha and beta subunits): involved in, ISS; IBA; IEA; ISO
